Organism: Homo sapiens
Source: Harmonizome dataset DGIdb Drug Targets 2026
Set type: drug
Association: protein-drug associations by data aggregation and curation
Measurement: association by data aggregation

Genes (11):
- SLC25A20 (solute carrier family 25 member 20)
- CACNA1B (calcium voltage-gated channel subunit alpha1 B)
- CACNA1C (calcium voltage-gated channel subunit alpha1 C)
- ADORA3 (adenosine A3 receptor)
- MTOR (mechanistic target of rapamycin kinase)
- DRD1 (dopamine receptor D1)
- CBX1 (chromobox 1)
- ATXN2 (ataxin 2)
- ATAD5 (ATPase family AAA domain containing 5)
- EHMT2 (euchromatic histone lysine methyltransferase 2)
- AR (androgen receptor)

Set: NICARDIPINE
Link: https://dgidb.org/results?searchType=drug&searchTerms=NICARDIPINE
